# DNA repair-dependent chromatin remodeling

Organism: Candida parapsilosis CDC317
Source: Gene Ontology annotations
Aspect: biological process
Evidence codes: IEA electronic annotation

A chromatin remodeling process that allows DNA repair enzyme to access genomic DNA and repair DNA lesions.

Genes annotated directly (2):
- BDF1 (chromatin-binding protein): acts upstream of or within, IEA
- ESA1 (NuA4 histone acetyltransferase complex catalytic subunit): acts upstream of or within, IEA

Identifier: GO:0140861
Synonyms: DNA damage-dependent chromatin remodelling
Parent terms: is a chromatin remodeling; part of DNA damage response
